Organism: Homo sapiens
Source: Orphanet rare diseases and associated genes

Associated genes (7):
- SQSTM1 (sequestosome 1): disease-causing germline mutation(s), PMID:24042580
- TARDBP (TAR DNA binding protein): disease-causing germline mutation(s)
- FUS (FUS DNA/RNA binding protein): major susceptibility factor, (not yet assessed) PMID:23597030
- CHCHD10 (coiled-coil-helix-coiled-coil-helix domain containing 10): disease-causing germline mutation(s), PMID:24934289
- C9orf72 (C9orf72-SMCR8 complex subunit): disease-causing germline mutation(s), PMID:23597030
- VCP (valosin containing protein): disease-causing germline mutation(s), PMID:21145000
- TBK1 (TANK binding kinase 1): disease-causing germline mutation(s) (loss of function), PMID:25803835

Disease: Frontotemporal dementia with motor neuron disease
Frontotemporal dementia with motor neuron disease (FTD-MND) is a type of frontotemporal lobar degeneration characterized by the insidious onset (between the ages of 38-78 years) of dementia-associated psychiatric symptoms (e.g. personality changes, uninhibited behavior, irritability, aggressiveness), memory difficulties, global intellectual impairment, emotional disorders and transcortical motor aphasia that eventually leads to mutism, in addition to the manifestations of motor neuron disease such as neurogenic muscular wasting (similar to what is seen in amyotrophic lateral sclerosis). The disease is progressive, with death occurring 2-5 years after onset.
Identifier: ORPHA:275872
Parent terms: is a Genetic frontotemporal degeneration with dementia; is a Frontotemporal neurodegeneration with movement disorder; is a Frontotemporal degeneration with dementia
